Organism: Drosophila melanogaster
Source: FlyEnrichr library GO Biological Process GeneRIF Predicted zscore
Set type: genes predicted for the term from their co-expression with genes already linked to it

Genes (58):
achi Atg16 bel beta-PheRS blanks cpa CtsL1 Drp1 endos Ero1L fs(1)Yb gammaCOP garz Gtpx HP6 Ipk2 Jra krimp Lasp Lfg Lkb1 mbf1 MCPH1 Moe mst
MTPAP mtsh mtSSB Myo31DF p38a Pen pes Pi4KIIalpha Prx4 Rala Rbsn-5 rho-7 Rip11 Rpn10 Rpn3 Sac1 scf sds22 senju Shc SREBP Strip Swip-1 TER94 Trap1
Trxr1 twf Txl Ube3a Uch wash yata YME1L

Set: glutamine catabolic process (GO:0006543)
